oxidoreductase activity, acting on the CH-NH group of donors
Sus scrofa, Gene Ontology annotations

Catalysis of an oxidation-reduction (redox) reaction in which a CH-NH group acts as a hydrogen or electron donor and reduces a hydrogen or electron acceptor.

Identifier: GO:0016645
Parent terms: is a oxidoreductase activity
Child terms with annotated genes: oxidoreductase activity, acting on the CH-NH group of donors, NAD or NADP as acceptor (16); oxidoreductase activity, acting on the CH-NH group of donors, oxygen as acceptor (4); oxidoreductase activity, acting on the CH-NH group of donors, quinone or similar compound as acceptor (4); oxidoreductase activity, acting on the CH-NH group of donors, flavin as acceptor (2)
Aspect: molecular function
Evidence codes: IEA electronic annotation

Genes annotated directly (1):
- PRODH2 (proline dehydrogenase 2): enables, IEA

Further genes annotated to more specific terms (25):
PYCR1, QDPR, BLVRB, CRYM, DHFR, MTHFR, PYCR3, MTHFD2, PRODH, NOXRED1, LOC100515508, PAOX, PYCR2, SMOX, ALDH1L2, AIFM2, ALDH1L1, AASS, MTHFD1, MTHFD1L, PIPOX, MTHFD2L, SARDH, ETFDH, DMGDH
